Gene list: GABA-A receptor complex (GO:1902711)
Species: Danio rerio
Database: FishEnrichr library GO Cellular Component 2018
Set type: genes annotated to a Gene Ontology cellular component

Genes (22):
gabrr3a, gabrr2b, gabra6a, gabra5, gabrg2, gabrb4, gabra2a, LOC100330554, gabrg1, gabrb3, gabra3, gabrd, gabrb2a, gabrr1, gabrz, LOC562831, gabrp, gabra4, gabra1, gabrb1, gabra6b, gabrr2a
